# ELK3 (ETS transcription factor ELK3) (part 2 of 3)

Organism: Homo sapiens
Source: TFLink, small- and large-scale evidence

Targets, continued:
ARSJ, PDXP, RRAGC, THAP2, FAM168A, RPL35, VARS2, VWA8, TMED5, UVRAG, HPN, CCDC32, ZNF318, SNTA1, SLC24A1, C1R, TXLNA, PPAT, NDUFS1, NGLY1, PPM1A, SLC35E4, TCF3, FNIP1, MRPS7,
AP3D1, ITGAV, SETD5, RIC8B, GMEB1, NPM2, EIF4B, P2RY11, AAR2, ENTPD3, GTPBP4, TRIM59, BCL11B, RND1, AIRIM, SUPT5H, DNAAF3, XRN1, TMUB2, HECW1, KCNC4, POLE, DGAT1, MINPP1, FBXO45,
COMMD6, SFI1, SEMA4G, TP53I13, B4GALNT3, KCND1, NTRK1, ZDHHC7, MPST, C12orf56, FAM182B, PKD1L1, ARF5, TMEM9, UBA2, PTGES2, CSPP1, CD37, GMFB, IGSF9B, ATF7IP2, LEMD3, KPNA6, PSMB4, SLC16A3,
MOB2, URB1, EXOC6B, PPME1, RIBC2, SPATA33, NIPBL, RPL23, SMG9, RANBP1, RELCH, RAMP1, KLHL42, HPS4, TAF9, TADA3, PAAT, ACTR6, HAPLN2, PRKAR1B, ARHGEF33, ACTR2, MKRN1, RND2, OXLD1,
FABP4, CACNA2D4, NEK11, SLC33A1, SMARCE1, EXOC3, TTC4, G6PC3, ART3, ACYP2, YME1L1, JMJD6, HIP1, MDFI, PIGN, PKMYT1, HIPK2, PIH1D2, SRPK2, AMPD3, TSPAN17, BCDIN3D, COQ10B, TCEANC2, HBEGF,
MEX3C, MAPK10, TBL3, MICAL3, DDB2, ANKS1A, GYG1, REXO4, ROCK2, PLEKHG2, CDC23, IL10, CTC1, ZNF394, GPHA2, USE1, PTPRK, SERINC4, ZNF790, IFT46, AGL, SCYL2, MTERF1, GMDS, HOMER3,
SUCLG2, UNC13A, EHD4, NAGLU, NUDCD3, ST3GAL2, QPCTL, SPAG8, ERMP1, APMAP, AXIN2, RAB18, MORN3, ATP5IF1, LONRF3, ALMS1, RAI1, YOD1, SNAPC4, APBB1, RINT1, RAB31, KANSL2, F8, WASHC2C,
LAMP3, ITGB1BP1, FTSJ1, PRDX5, BBS7, SAP30L, CPLX2, BORCS5, QARS1, TOMM5, TNS2, GATAD1, ADARB1, PLCXD1, FASTKD1, CDK12, MX2, AEN, SFXN2, ZNF775, SNED1, PDE12, SLC17A7, RSPH1, PRRC2B,
CLPSL1, DNM3, PRPSAP1, BTBD6, ZBED11, TAF9B, ZNF408, SLC22A11, CKS1B, ZKSCAN4, SMS, LMBR1L, EFL1, NGDN, MOB3A, UGDH, SLC25A12, SOCS7, MYNN, METTL13, CLDND2, MTERF3, NKAPL, LRRC32, COX7A2L,
TLN2, ZCCHC7, TOR1B, RPS19, GTF2A1, BTF3, MCL1, CNTROB, COMTD1, CNIH3, GPSM3, ZC3H12A, SQSTM1, CFAP410, TST, PLXNA2, RILP, TTC22, PPP6R3, RIN3, TAS1R1, ABR, GPR137, TMC7, ALKBH1,
SIRT6, DHX30, UBE2G2, RBM39, COX6B1, WDR70, ATOX1, SETX, CD63, C5orf34, RBM25, EGLN3, NTAN1, SFXN5, NECAB3, SLCO4A1, HMGB2, RPS6KL1, ATP23, VGLL4, ADNP2, AIDA, TRMT10B, ZNF133, PEX2,
LEKR1, ZDHHC4, ACAP1, PPP2R1B, AP1M1, SFPQ, BRD2, GIMAP6, HR, SPOP, FAM222B, EIF3B, SPAST, DHRS11, PPT1, SAYSD1, NMNAT1, CTSO, FHOD1, PRKDC, RABEPK, ARHGEF7, MRPS11, AZIN1, SS18,
CBL, MPHOSPH9, GLRX, LRCH4, SMCO4, INPP4B, FBLN7, BAG6, IFNAR1, CYRIB, PRSS48, TAGLN, RPL37A, SPAG5, ZCCHC24, MRRF, ANKRD31, SLC25A44, SLC16A12, CAMSAP2, HSP90B1, ERC1, PRADC1, PPCS, BAZ2A,
SLC5A9, PHKB, PRKAG1, ATP10A, IFT122, COL2A1, GHITM, ZNF155, GTF2F1, EXOSC6, RNF225, ZFYVE21, ENG, SMARCA2, OLA1, CHMP4A, SVIP, EIPR1, ARHGEF28, ZBTB11, ANTXR2, DGKA, TLL1, MTLN, ZNF503,
NFATC2IP, MDN1, PRKAR1A, PLEKHG5, HDGF, WDR36, DHCR7, AJUBA, SKA1, RAD21, HNRNPA3, EPS8L2, PSTPIP1, RUFY1, ZSWIM3, AHCTF1, PTRH1, IKZF4, GUCD1, RPL13, ATF3, CFAP298, OSBPL1A, PRKAR2A, FUBP3,
CLN8, TMEM208, SHROOM4, ABCB7, WDR26, SPPL2A, SLC39A13, LRRFIP1, INTS9, ZSCAN31, STAG3, VPS16, GNG3, RPL22L1, KDM6B, GABRB3, ZNF630, DCAF8, SFRP1, GNB1L, VDAC3, KHDC4, WDR5, NIT2, CDKAL1,
PALS1, RENBP, CBFB, DYNLRB1, EPN1, NAA10, TTC24, CSTPP1, ZDHHC6, METTL25, CAND1, AARS1, PTPRJ, ATP6AP1, SP100, VRK3, ISOC2, STOML1, ABRACL, C2orf68, PTGR2, AP2M1, TSFM, CCDC88B, TMEM247,
FBXW9, INPP5A, GLCE, MNT, EPB41L3, TRBV19, EXOSC2, ZNF419, CNDP2, HIGD2B, NFRKB, ARID4A, OXSM, RWDD2B, POGZ, RPL4, BAG1, ARAF, PMPCA, IKBKB, C5orf22, MARCHF5, GMPPA, WASHC5, DERPC,
CTNNAL1, SAMD15, ACO2, DYNLT2, PRDM2, POLR1A, EMC3, PECAM1, DDX5, TTC1, CDK10, RTTN, GPHRB, CTDNEP1, MECOM, IMPACT, C1QTNF4, IL17D, RPL27A, TNIK, ABHD4, SACK1G, NCAPD2, PNKP, HGH1,
CAMKK1, FIGNL1, RNPS1, LHB, SH2B2, MAPK8IP3, CDC45, TMEM177, RIMBP2, KIAA0586, IRF3, PCYOX1, OLIG2, DHX8, SCX, ATP5MK, EVA1A, ZNF2, MCM10, USP1, ST6GAL1, PLA2G4C, SPTBN4, ZNF224, MYMX,
DRC9, PASK, TRIOBP, CCDC24, TMEM54, PRPF38A, MTMR14, INO80E, LAMB1, METTL2B, NID1, CDC40, CAPRIN2, MAP3K6, AGBL2, SNRNP35, LSM7, C9orf43, NTN4, LYRM1, ADAM17, ACADM, KDM3B, PTPN21, GOLGB1,
PLCL1, NCOA2, ZNF609, MAFF, KIF2C, ZBTB1, HMGN4, KIFC1, KRABD2, STX10, NOXO1, PLEKHH3, MED30, CUL3, NUP214, ANKHD1, NHLRC2, C2orf15, FEV, LOC441493, TSPYL6, PTK7, BIN3, INTS5, CSTF3,
COMMD4, ATP5MGL, TSR1, NUBP2, CCDC59, KCTD21, RPP14, IDH1, ADGRG1, AGPAT3, DDX59, IQGAP1, DPEP1, ADAD2, YRDC, RBKS, YKT6, ERGIC2, ZFP36, TRIM63, WDR44, ELMOD2, CABYR, LTB4R2, TMEM132C,
GNAQ, HELB, ITGAM, ALOX15, CLVS1, SAMD11, BCL2L12, ABCB10, COPS3, KCNJ11, TBC1D23, RARS2, FASTKD2, KSR1, HDHD2, PAIP2, RERE, CWF19L2, ZNF85, MTG1, ZSWIM5, CCDC14, SRF, NOAZFP, SMARCD3,
SLC7A6OS, EIF3E, MOCOS, DUSP5, NOPCHAP1, PTP4A1, TMEM14C, NDUFB7, CCDC39, FASTK, SMPD4, RPL41, PNO1, PRSS55, TROAP, CLEC11A, ADIPOR1, WAC, CHD2, ANGPTL4, KLHDC3, ZNF606, GFUS, NPDC1, ADAR,
WT1, STK11, USF2, SUSD5, ZNF215, VTI1A, ZNF410, MBOAT1, SNRNP25, PAXX, PRPF18, UGT1A1, EIF1, SMYD4, FSTL1, UBA6, ARL2BP, BSDC1, SEC23B, NRP2, SMAD3, DAW1, MAN2A2, TMOD3, PLXDC1,
NINJ2, ANKRD12, DPH3, CRNKL1, HSPA6, C8orf88, DRC3, METTL25B, LRRC7, POU2F2, CEP15, FAIM2, LUC7L2, MMAA, SUMF2, SPICE1, ELAVL4, SLC35F6, TANK, ATMIN, SCML1, NIFK, ZNF263, ZNF761, IL5RA,
INO80, NICOL1, PEBP4, EIF2S1, ACOXL, TAF6, NAP1L4, CPEB1, C11orf68, CDC37L1, MEGF11, THEM6, LPL, ILDR1, ZNF543, LAMTOR1, TDRD3, TNRC6B, SYNJ2BP-COX16, IGF2R, UBASH3A, NUDT17, FANCM, ENTREP3, TMEM39A,
SLC35F5, LIAS, GPR157, PRKG1, IRAK1BP1, EML1, SPHK1, DNM1L, STC2, NELFE, RAB3GAP2, MBD6, ABHD10, PLPP5, TSR3, C8orf44, DNAJB14, UBE3C, GRAMD1A, MYO1H, GCLC, IGDCC3, SLC30A7, CRBN, PAFAH1B2,
AASDHPPT, CIMIP5, KLC2, GALNS, COPA, CRABP2, HOXB6, METTL14, SLC44A2, ZNF585B, ARF4, DTD1, WASF1, MAP2K5, RASGEF1C, EXOSC5, FRMD3, BAP1, ZFPM2, NFATC1, SIRT1, CCHCR1, BZW1, PCDHGA11, SCAMP2,
REEP3, ATAD1, MTAP, SLC9B2, RDH5, NRXN2, TXNRD2, PAX3, ARHGEF15, STEEP1, LPIN2, SH3RF3, EHD1, LRTOMT, JPT2, ZDHHC13, ADCK1, KDM4B, TAF10, DLEC1, TAF1C, ZNF555, NAPG, APOC1, MTHFR,
ITSN2, RTKN2, MLLT10, ELOA, CHD6, DUSP6, RMND1, SMIM10, VCL, PALM3, ZFP64, EIF1AD, RWDD2A, UTP23, INAVA, TRAM1, ARMC12, H2AC11, SMG5, MTHFD1L, SNTG2, CARD10, MAPT, XPO6, ZNF488,
PCSK7, AURKA, DECR2, DYNLT4, BTBD8, NKAIN4, TGFBI, SKP2, LINC02898, CTTNBP2, PSMB3, AHNAK, PSMC4, KHSRP, ENHO, MCF2, PHB2, TENT4B, MAGOHB, SYT5, TOE1, GAA, TRMT6, PEX11B, ITGB3,
EMC9, ZFP69B, CPSF3, GPC2, SLC25A5, IGFBP2, CEACAM19, TDP1, MAPKAPK3, MYLK2, HYAL2, ZNRD2, PTPRO, LY6G6C, ZNF117, CCDC171, VPS37B, PRRT1, BCL2L2, CNOT7, TOMM40, NECTIN2, TMEM91, MCEE, ORMDL3,
GEMIN8, ROCK1, FBH1, MRTFB, PPP2R3C, PHLDA2, KIFC3, PARP3, KCNIP3, EIF1B, REXO2, TP53AIP1, CXorf38, TANGO2, NT5DC2, COMMD10, VPS26C, SDK1, CDCA8, LOXL3, APH1A, NCKAP5L, TMEM101, UTP14A, KDELR3,
NCLN, RPF2, GALNT8, MYEOV, SCAND1, CLPX, PSMB1, MNMIP1, PRKACA, KRT10-AS1, MRPS26, FANCD2, PIMREG, APEH, JPT1, MOSPD2, ZEB1, DHX37, CCDC91, NUP107, ZFP30, FAT1, TMEM126A, MAPRE2, C1QTNF1,
SERPINB8, NUDT21, ECD, CCL14, PRKRIP1, GNG4, TLR3, CIC, MARK2, GATA2, HINFP, COPZ1, IDH3G, TOB1, DDX47, SOX7, DDX23, DAZAP2, CROCC, ETFA, ADAM10, LCMT2, CGN, ZNF510, MAT1A,
UTS2B, DPY19L4, STX16-NPEPL1, SEC14L5, RPLP1, ORC4, PIGM, COG5, PIM2, ATG2B, NSD3, FARP2, NOLC1, RHOA, C8G, GPR4, HK2, MYO9B, DDX42, SLC29A3, OPCML, PITX2, CLCNKA, IGKV1OR2-108, CIZ1,
SLC16A13, SLF2, ELOF1, CDC123, MAPK13, KIZ, PAN2, MAPK8, BDNF, POLR2K, ZNF672, UBE2T, RANGRF, CADPS, TCTN1, IKBKG, WDCP, ZNF79, PPP4R1, FDFT1, ZBTB47, PPP2R2D, SPG11, TTC23, CD72,
ASPSCR1, HECW2, G2E3, ZNF765, NME6, ATXN10, CIAO2A, AFAP1, UBA1, MEST, RRAGA, SYT1, SLC9A8, ZNF747, ARRB1, PDE6D, ZFAND5, GPR108, DHPS, RBM27, TMEM45A, LONP2, PHLPP1, TMEM205, DGLUCY,
CARF, PCDHGB3, CCT2, HACD3, SP1, MED14, CSTF2T, TMEM267, ADGRB1, SNX5, RABL2A, CALM3, MSH6, LRFN4, BOP1, SMUG1, CEMP1, ASTE1, SDE2, VWA5A, ZNF140, TSC2, KIF3B, TMEM217, KBTBD4,
ZNF35, ATP5ME, ABCC1, TMEM182, PKIA, PEAK1, FAAP100, RPS6KA3, NDUFA12, ZNF516, SBK1, DSE, NARF, COQ10A, TCEA1, DROSHA, ELMO1, GIPC2, LDAH, PCNA, UBXN8, COPS5, ELOC, MYL6, ZC3H3,
HIPK3, KLHDC2, RNASEK-C17orf49, USP11, EXT1, CCDC73, NOSIP, CALCOCO1, COQ9, RGS3, CDPF1, JMJD4, NFU1, CDK5RAP2, COX11, FER1L5, TUBB2B, PCGF2, TAF12, FBXO31, TBC1D19, NRN1, MRPS27, GALNT7, KNTC1,
ACTL6A, TECPR2, AKNA, SF3B4, KCTD18, CLK3, CCDC43, NARS1, TRO, QTGAL, POLE2, FBXL9P, AKTIP, LRRC1, DCAF13, DALRD3, PCDH10, ELOVL7, SIM2, MICOS13, KRTAP10-9, ATP2C1, OGT, PAK1IP1, FBXL17,
TLE1, DNAAF5, LRRC47, ZFP90, ENTREP2, SORBS3, FLYWCH1, TERF1, RAPGEF5, CNBD2, STK35, RREB1, ICAM3, MRPL18, PDE4B, BPGM, STT3A, HES7, KRTAP10-12, IL17RD, TPD52L1, FBXO34, DTD2, MCMBP, PPP2R5A,
TTC9C, RNF182, NKAP, ABHD3, MRPS12, KCNS3, RUNX1, KDM4C, MAN1B1, FAM228B, MAPK14, DCUN1D5, TASOR2, ILF3, PUS7, FCHSD1, CALHM6, RPL36AL, ZNF692, LBR, MCCC1, CDK20, C1orf52, DAD1, LIMK1,
AKAP13, ENTPD7, NAA15, SDCBP, MBOAT2, UBE2Z, DAND5, N4BP2L2, WTAP, ARAP1, SLC47A1, MAP7D1, OSCP1, MLST8, SRA1, HES6, PBLD, PHF12, SLC25A20, ARHGAP4, PNPLA8, ABHD17B, ADIPOR2, AURKAIP1, RTF2,
ZBED6, PTCH2, ZNF436, DHX40, SIPA1L1, ATP5MC1, DNAH6, NT5DC3, BLACE, TMEM62, ASB6, LDB1, CCL24, TRIM4, STAP2, ARPIN-AP3S2, CCDC200, TRAIP, CCNH, RANBP17, PKN3, TPD52L2, ZNF16, EMC10, DENND6B,
CDK18, ZNF266, RAB24, GLI1, ADGRF3, NFAT5, TTC7A, CHMP2A, SRP19, CCDC163, NUP205, PSMC5, CDK13, CNPY4, RAB30, POP4, ZCRB1, C8orf74, CT83, DCP1B, DRC12, ADORA2A, DIDO1, SLC39A3, AHCY,
NOL4L, URB2, PUM3, GPR85, TIMM22, C11orf97, FRMD4B, TRAPPC2B, NECAP1, SCAND3, MRPL49, FN3KRP, SCYL3, GSE1, TFEB, ARL5A, DLX6, MBTPS1, TSC22D4, UBE2V2, ANKRD34A, PMFBP1, SET, GPR162, TBX20,
SRSF4, PFKFB2, AHCYL2, EGR2, NRSN2, RAD18, CCDC134, ZDHHC5, CIAO1, UQCC5, ID2, EME1, WRNIP1, SLC25A37, TTLL1, TMEM131L, MZT1, CAT, FAM219A, CAGE1, RIC1, ARHGAP26, DUOXA2, ANKRD16, NOP56,
YIPF2, CHKB, PHYKPL, LDLRAD2, ASPH, TERF2IP, FNBP4, MROH8, GLIS3, NDRG1, ELMOD3, ZNF675, SERPINB1, HEXIM1, ECE1, ZNF222, SORBS2, TESK2, SPAG1, RAD51C, JMJD8, RORA, RSBN1, RHBDF2, TSLIG1,
UBOX5, CILP, SRFBP1, SFTA2, ARL8B, RAB1A, PTH1R, E2F3, NPEPL1, PRKRA, HMOX2, ZBED3, C12orf43, PRPF40A, PIGB, SLC39A11, ZNF684, SYTL3, XYLT1, AGO3, OAS3, TJP1, PPP1R12B, SH3GL1, STK10,
TTC38, PDZD11, TMA16, TBC1D10B, HDAC3, MFAP1, CHMP7, PRRT2, QKI, TRAF7, SPEN, DPH1, SLC4A9, MIEF1, KDM3A, FASTKD3, CCDC69, TMEM184C, EIF4E3, ZW10, SMIM12, SMIM19, TSHZ1, ARHGEF37, RTL10,
SHANK3, ABLIM2, MCM7, DMC1, ARAP3, PACC1, KCNQ5, RAPGEF6, MSH5, NHLRC1, APPL1, FNBP1, CENPU, WDR89, KANSL3, HECTD2, PARVB, ZNF292, TDP2, RARG, CHMP1B, IL11RA, ITGA7, ZNF462, SHD,
ZNF333, TOPBP1, CAPNS1, TUT7, HEXIM2, CBR1, PSMC3IP, PPP1R16A, CAMK2B, UQCC2, MGRN1, ZHX1-C8orf76, ZSCAN26, UBA52, TTC8, PGAM5, CYCS, ATG2A, NONO, TFE3, MAK16, TRAV36DV7, FOXD1, COMMD8, EDF1,
MYO1B, CPT2, ZKSCAN3, RPL36, DNAH3, ZFYVE9, TUFT1, SIGMAR1, PRSS16, MYL12A, CNRIP1, MTRR, DOCK10, LSM14A, PYCR2, WASL, RRP7A, CDS2, PDCD7, TBC1D22A, NCAPG2, JAGN1, XRCC1, ATXN1L, PEF1,
RABGEF1, ERBB2, CKAP2L, LPIN1, TMEM232, PCBP1, CDC14B, LOXL2, ABCA2, ZNF81, ZNF404, MRPL12, SYAP1, KBTBD11, NPRL2, GXYLT1, AKAP10, ADI1, CD300LB, GGT7, EIF4A3, MEGF6, SIRAL2, CLU, PPL,
PPFIA1, POLR2J3, LAT2, TMEM216, POR, POLRMT, CREBRF, PDPK1, SHOC2, ZNF417, HIRIP3, ANKHD1-EIF4EBP3, ARL6, TEAD1, KCTD13, C19orf47, IL40, ISG15, CLDN4, TMEM184B, IFRD1, AASS, SURF2, NPM3, SLC26A2,
SH3BP2, SNAP23, DTYMK, MRPL32, TGFB1I1, MTURN, PEX12, GTF2H1, ZNF582, ATXN7, SPRED1, LCLAT1, IGSF22, MKS1, CARS1, SF3B2, ZNF816, CTNS, UBE2D2, LEPR, SEC16A, LENG1, PIP5K1A, MEOX2, MED11,
LRP11, CYP2U1, RAB8B, SP3, GTSE1, ARHGAP11B, EPC2, MAP3K14, NUFIP2, IQCK, ARFIP2, ZNF33B, SLC1A7, PIP4P2, MRPL27, AP1B1, KIF1B, OPTC, RB1CC1, CS, ERCC4, CDK15, CDIPT, TTC19, SLC36A4,
GSR, UBL5, FOXK2, ZNF576, B4GALT2, MAIP1, MRPL20, ADCY4, FAXC, YWHAB, AGPS, MRPS14, STK32C, ZNF513, PCLAF, ARL4A, KGD4, RASIP1, DENND5A, TIGAR, DCLRE1B, RETREG2, CYSTM1, SLC9B1, TRPV4,
SOS1, HPS1, EPRS1, TOR1AIP2, PLCD3, HAUS8, KXD1, SSH1, SSX1, FSTL4, TRAFD1, MED26, PMPCB, HINT2, FBXO25, FBRSL1, SUSD2, TAF1B, VAMP7, PEX26, SMG7, IMPA1, POLR2G, SLC46A3, IFI27L2,
CEP170, CENPX, ZSCAN12, TRIM8, DDX19A, SF3A2, MTPN, PTCH1, B4GALT4, SERPINF1, FAM114A2, HEXB, PIGQ, PCID2, SUGCT, SLC39A7, NEDD1, RNF220, CD163L1, ACVR1, SEH1L, IZUMO1, CCDC90B, RPL38, TOX4,
SMIM10L2A, ERP44, DCLRE1C, SPHK2, MKLN1, NBPF12, MPIG6B, ACBD3, PDF, PRELID2, LAMC2, SCARF1, NKAPD1, CATSPERG, NBL1, PNMA2, EXTL2, ZBTB21, CORO1A, PRPSAP2, PET100, AP1S2, DCP2, OBI1, BANP,
NFYA, PPP6R1, THUMPD3, SLC25A33, CCNY, ACCSL, ATP5MJ, ZXDC, VPS37C, SAMD14, FAM89B, SLC18B1, BIRC6, SPTBN1, TOMM20L, PIP4K2A, PIAS4, CMC2, POLQ, RABAC1, GMNC, ADCY9, TELO2, TPM4, ADGRG6,
ESR2, NFIC, OSTC, WDR93, GDI2, BRSK2, SPTB, LYPLA2, ZFAND4, SUN2, NANP, SLC50A1, ITCH, STKLD1, SDC1, ZNF599, SAC3D1, KICS2, ATAD2, DDX1, SPPL2B, THRAP3, CTPS2, CFAP36, SMIM30,
MRPL51, CHPF2, CBLL1, XAB2, BLOC1S5, PXMP2, CSNK1D, ABCC10, ERMAP, ABI2, RNF14, ZC3H11A, B2M, KIF18A, NKD1, SNRPB, RPL29, PPP1CB, EEPD1, HP1BP3, CNTRL, CCDC82, TMEM209, FAM187A, TRPM2,
CCND3, NPHP3, DNAJC21, NOL11, CRLS1, NSRP1, ACVR2A, TNFRSF10B, MVD, FAM120B, MTF1, B3GALNT1, GSK3B, CEP68, CDCA5, BMAL1, PGP, ATP5F1D, CORO7, PKD2L1, PKP4, NOC3L, FBXW11, RHPN1, CXCR4,
PGBD2, XPNPEP3, SLC47A2, RAB7B, ODAD1, CLASRP, SLC2A5, USP33, UBR2, PPIH, IDUA, TFAM, FAAP24, CCDC57, KIF26A, TEP1, VCF1, SEC61B, OSBPL2, TMEM25, DPY19L1, DRC8, CEP135, CCT7, TTI2,
SPATS2, RPRM, EIF2AK1, IL6, SAXO1, DNPEP, STYK1, TXLNG, DCAF15, ZC3H7A, PLB1, EML2, MAT2A, ALAD, SHC1, ELK4, GANAB, MBD4, ADAT2, FCAMR, GNG11, DENND2C, CUTA, FAM81A, CRKL,
TIMP1, TRIM45, SMIM29, GOLGA1, RRS1, SDHD, UBE2K, NCOR1, AP3S2, VPS18, TMEM79, RIBC1, PMEL, SPRING, RNF8, CLTA, BAG5, WASHC2A, COX5A, PGBD4, ITFG1, RSL1D1, SVBP, PCNP, SYNGAP1,
NOS3, HSF4, PLOD3, CDK2, CDCA3, VPS33B, PRKCH, FANCA, ANKRD54, PSMB9, TTBK2, STARD3, WDR37, HMGCS1, DMTF1, APH1B, SDC4, CEP57, PDE10A, PLPP2, PPIL3, IER2, CDKN2AIP, MUTYH, XTBD1,
CHEK1, L3HYPDH, TMEM106C, MINDY1, FOXN2, TNIP2, FBXL18, PAFAH1B3, TES, C22orf39, MDC1, CWC15, PSMD11, GRM4, KIF14, AP3B1, USP8, TIAL1, PTPRS, SNRPD3, WSB2, AATF, ABT1, NFKBIA, POGLUT2,
GORASP2, CSRP1, LRRC58, SHPK, LEPROT, CYP4V2, PTS, PDLIM5, MAFB, ZNF343, G6PD, ATL1, MTA2, SORBS1, NMB, SYS1-DBNDD2, VPS72, UMODL1, CCNI, FSAF1, DTNBP1, AXL, ASCC3, BBS4, PAK1,
TRMT11, CYTH2, IKBKE, NRDE2, TMEM160, APOL3, ECHDC2, SON, PLVAP, TM2D1, KLHL6, CRYL1, EPHA1, CEP126, ANAPC4, HSPA14, EIF4E2, KIAA1671, PJVK, UBE2U, WDR87, PRNP, RALGAPB, CALR3, PHKG1,
RTEL1, DLL1, GABARAPL2, EXOSC8, COX4I1, PLXNC1, CIBAR2, ARMH4, HBP1, SYNJ1, AP5Z1, WHAMM, TOLLIP, MCEMP1, DCLRE1A, DEDD2, ZNRF4, MIA2, GSTP1, PDCD6IP, CIAO3, FBF1, VPS8, SACM1L, UBXN1,
POU3F1, CDCA2, FBP1, RPE, CD151, PRAC2, ERLEC1, CRY1, ZNF440, KRT84, ANKRD37, ADAP1, GAREM1, PPP1CC, SMIM8, EPHB6, ZNF280D, ABCE1, TEC, BCL6B, NOVA2, CPLANE2, FURIN, MAU2, PARVA,
SARNP, RAPGEF4, KRT5, UTP4, ZNF547, CYP39A1, RBMS1, DBF4, EIF3K, MFSD11, RWDD1, MYO19, SDHAF1, ARID1A, JADE2, LRRK2, DCC, CLDN9, MRPL9, PDZD9, PRR4, MSI1, METTL15, OSGIN1, RHOG,
OTUD5, HLA-DMA, SART3, NOTCH2, MIOS, FUNDC2, PRAG1, REV3L, PPIA, ASDURF, COX10, DNAH8, CASKIN1, STYX, SLC25A27, FRAT2, ZMYM2, FUCA2, TRPT1, PDLIM7, GCDH, NCAM1, PXDN, ANKRD18A, C18orf32,
RNF41, NEU4, CHD1L, B4GALT6, INKA2, TEDC2, PDZK1IP1, HTRA3, GDNF, ZNF273, ZNFX1, RPL3, BNC2, SLC22A23, MEN1, ETS1, KBTBD3, FANCL, RXFP4, GALNT16, CABIN1, SLC43A3, TMEM234, NUDT5, MX1,
NUDCD1, TAFAZZIN, ART4, YTHDF2, CHMP3, PITPNM1, PRR5, MEIS1, TARDBP, HMGCR, PLOD2, RABEP1, CAV1, NME7, KRT40, NUDT8, MADCAM1, PDCD10, NISCH, ZBTB37, POLR2E, ZNF337, NAA40, STXBP4, NOL9,
TSNAX, TECPR1, C1D, THAP12, EDEM2, PFKP, INSIG2, NHSL1, PSRC1, C6orf89, COP1, CTSB, EIF4A1, HOMER1, MT1X, EAF1, TMCO4, IPO8, KCTD9, ZNF565, PHF14, INPP5K, PNRC2, CEP76, BRWD1,
AQP7, LPCAT1, TRIM29, WIPF2, TMEM218, AP2A1, ETAA1, LZTR1, TMED7, ST13, MYBBP1A, TTC29, SEC24C, TRAPPC2, SLC35E3, ZNF317, SEC13, PI4KA, ORC2, TRIM16, PUDP, NOP16, GGA3, SNRPD1, NR5A2,
RBM43, FGR, ITPKC, RHBDF1, DNAJC1, CENPH, VOPP1, MISFA, HSD17B12, CBR4, MED18, CACNA1C, TIMM23B, CDC42EP5, SCMH1, SPIN4, RAB5B, LAPTM4A, RABGGTA, L3MBTL3, ARID1B, ZBTB43, BCLAF3, GTF3C5, GGPS1,
CDC42, BABAM2, STK25, TRIM5, OCIAD1, PPARD, AKT2, GRM8, BBS9, NTM, TPM3, CAAP1, RIC8A, AVEN, FAM174A, WNT2, GFI1, TMBIM4, SLC35F2, MRPL40, C1orf122, MAN2B1, HDGFL2, OR10K1, C2CD3,
UVSSA, TMCO5A, RAD23A, CISD2, KIF23, MCM3, MDGA1, ZBTB6, CWC27, SEC63, PRMT5, TOMM20, GNL1, CYB5R3, BRWD3, EIF3J, GGCX, LATS1, SPDYC, TMEM255A, CFAP100, EP400, MFSD12, STK16, INPP5J,
APOO, CENPK, RAD51, GAL, CACUL1, ERAP1, WDR35, PGBD3, NAA60, SNUPN, STXBP2, NT5C, RPP25L, CPVL, EZR, AFTPH, EFHB, CENPC, PDK1, PIGV, ZNF274, XRCC3, ZC3HC1, DPM2, FAM117A,
RPL36A, S1PR1, SLC38A10, ADGRG5, PARG, DECR1, DDX18, SRRM1, TMEM128, PHLDB1, KMT2B, NCOA7, UGGT1, HOXA11, CDC73, CNTNAP1, PARP6, METTL8, NRP1, SEPTIN1, PIM1, JADE1, BRI3, CYP2W1, SAMD4B,
EIF2AK4, CSKMT, RAD9A, CMTM8, TMEM230, SDHB, DNAAF11, GPS2, SNX21, DAXX, LZTFL1, CCDC13, RMI1, COPS9, SYNJ2, CCNB1, CLN3, LRRC37A3, CRPPA, RAD9B, LINS1, UBAP1, CUL4B, ZNF574, FAM222A,
RPLP2, ARID4B, ISL1, DOP1B, ERCC6L2, EGR1, CYP46A1, CTSA, MFNG, FMC1, SLC38A12, POLG, ZNF780A, FAM177A1, PNPO, OTULIN, DIAPH3, SPINT2, CRLF3, INTS1, PSMC6, SP140L, KDELR1, CYB5A, ARMC7,
FAM151B, ACTN4, TMEM120A, KDM4A, UBA5, RHOJ, HNRNPLL, CFAP251, ITPKB, OGFRL1, SPSB2, ULK3, CNIH1, SF3B6, ERI1, LOC730098, SLC45A2, SEPTIN10, CREBZF, SLC25A3, FAM76B, CFAP263, ADAMTSL2, EIF4E, ZNF146,
RANBP10, PANK2, VPS45, DNAJC14, RASAL1, PBRM1, SUDS3, ZBTB48, MARS1, TRAPPC4, SLC7A8, ZSWIM1, CAPS, PBX2, FOXL2NB, SLC39A1, RCHY1, NUDT18, RAB33B, PHLDA3, PCSK6, DBNDD2, FAM234A, PAICS, NTSR1,
PALB2, TOP2B, FYTTD1, SOX6, SLC41A2, CLIP1, NDUFS7, UBXN6, PCGF1, KNOP1, EPB42, PPP1R10, HSD11B1, ZNF195, POLR3K, SLC41A1, NDEL1, COA8, RPS15, ZYG11A, SLC25A26, ENPP3, DDX21, DYNLT1, FSIP1,
DRG2, GPR152, CHCHD3, FBXO32, MTCL2, GOLGA2, PCCA, RNASEH1, RNF7, WDR73, TIMM10B, FOXM1, KIF22, NDUFA7, FKBP7, SLC35B1, NSL1, LARP4B, CSGALNACT2, SLC25A17, ZNF114, CEP350, ACER2, ZNRF2, SSRP1,
SUOX, PA2G4, SF1, TSEN34, PNPLA4, MAD2L2, RBMX, PTCD3, MTTP, DNAH2, TTC14, ZSWIM8, STEAP2, YTHDF3, RHOC, PISD, RPLP0, PCM1, ISCA2, PRUNE2, CLOCK, IFNGR1, BRCC3, FOXRED1, NTPCR,
RBM15B, IST1, SLC5A6, HNRNPUL1, GLT8D2, CELSR1, ANO6, CEP83, KLHL7, CHM, PALD1, MMUT, SLC30A9, PRUNE1, DAPK2, CFAP97, TSPAN4, APOB, KCTD2, AIP, MCFD2, MTREX, INO80C, ATF7, CEP131,
MCRIP1, DMAC2L, DELE1, PRELID1, ZNF622, PPP1R18, VWA7, EWSR1, AFG1L, PAXIP1, TSACC, C1orf74, SLC2A11, RPL34, PMS2, GLE1, RANGAP1, LIPG, SMG6, TRDJ1, TXNDC17, FAM89A, C11orf65, GTPBP2, WFS1,
PARP1, SPOCK3, DIP2C, UFD1, JUNB, HIF1AN, UBE2S, NUCLEOLIN, MYOM2, RILPL1, ECSIT, PRXL2A, CHD4, KCNK16, BCKDHA, HSCB, DLGAP5, GTPBP1, DDX10, L3MBTL2, CUL1, LEO1, ERMN, NDFIP2, NFKBIE,
PLAU, EDC3, FAM107B, DAB2, MBOAT7, ERAL1, SUPT6H, JOSD2, KRABD3, ZNF511-PRAP1, FKBP1B, NDUFB1, L2HGDH, THBS1, TBC1D10A, TMEM11, PYCR3, ADPRH, FGFR1, P4HTM, TMEM127, ZNF239, SHOX2, HMGA2, USB1,
H6PD, C18orf21, CCDC107, ZNF473, MYOZ3, TRBJ1-4, CHRNB2, ZFAND3, ING1, DHRS3, ATF7IP, SYPL1, ZNF621, SYN3, GFER, MRPL13, NME1, ANAPC11, ZSCAN23, NDUFAF5, DYNC2H1, WDR7, SEC11A, RFT1, CCDC25,
CRELD1, RBM23, ELP4, MED24, HIVEP1, GATA3, XPO7, CBX1, PPP4R3C, RNF40, GPAA1, MOAP1, GNGT2, MELK, USP21, F2RL1, TRIM27, LYPLAL1, SCFD1, MED17, RPS18, TRAF2, PPIP5K2, UNC45A, THYN1,
KIAA0232, EXO1, NR1H2, ANKRD49, ZNF41, COL14A1, TRIM9, CETN3, RSRC2, KATNB1, VASP, MGLL, DYRK1B, CLTB, ASXL2, KYAT1, ZNF423, KLF11, STARD7, FCF1, CTSZ, ZNF546, SLC25A14, ST8SIA1, ZNF418,
METTL5, USP31, TSGA10, AHCYL1, DDX39B, FPGT, TMEM38A, ZNF597, ACTR1B, COX7A1, SMAD1, ANKRD33, WDR55, KRT8, CLINT1, TTC39A, AQR, ATP13A3, BLOC1S4, TAP1, TBC1D5, ZNF668, SDHC, THOC2, MCF2L,
MRPL1, ANKRD33B, CHD9, ESCO1, TSC22D2, IPO7, ZNF654, DONSON, PNKD, BTG1, HACL1, ZBTB14, TTLL5, BATF2, MIER1, GPD2, HLA-DOB, GLIPR1L2, ATXN2, RPL5, SLC15A3, SPEG, PJA2, PHAX, CMAS,
EMC7, PTTG1IP, CSNK1G3, USP5, CDC20, SUPT20H, PLAC8, CAP1, PTPN1, KAT6A, CD44, VAPB, DPH7, FGF12, LBX2, GSTK1, UPF1, ANPEP, STAU2, UBALD2, EPS15L1, NUP133, TRIM25, FAM3A, SLC25A43,
OTUD7B, RBAK-RBAKDN, BRPF1, ADAMTS8, BRIX1, RPL10, COMMD2, ING4, CABP1, TMEM242, FBXO2, RAB40C, SETDB1, SOD1, ATP6V1A, PSMD12, RCOR2, ZNF132, STAM2, SPAG6, TMEM201, SF3B3, NKIRAS1, ITGAE, PCF11,
EIF4A2, NDUFC1, ATP7A, ETV3, COXFA4L2, UPK2, FTL, INPP1, USP39, PPP4C, ZFP36L1, DDX39A, SGMS2, PPP1R13B, CARD9, DEGS2, ZNF791, TRAPPC3, AIMP2, TSC1, RPA3, ABCC11, SF3A3, WDSUB1, UTP6,
SMIM15, SIAH2, RBFOX3, EIF5, GNAS, BRF1, ERH, MINDY4, SINHCAF, TNPO1, KAT14, MAPKBP1, ZNF865, RRP9, KDM4D, FSD1, SLC16A7, ARPC4-TTLL3, ITPRIP, UFC1, HMGN1, FAR1, IRGQ, ZNF485, MRO,
PANK1, GP6, ZNF438, ZNF484, SCARA3, ELK3, CDC14A, LRRFIP2, TIMM8A, SNTB2, KAT7, MFN1, ODR4, NGEF, BUB1, SNRPA1, DCXR, BTK, NVL, CCDC83, TNNT1, ZC3H13, ASAP1, PLK1, CCDC47,
CYB5R4, ALG3, PRPF8, TBC1D24, COX6A1, OR51A7, MAN1A1, DTWD1, FIG4, FADS1, PRP4K, ZNF70, CAPN12, HYLS1, IMMP1L, CFAP210, PMM2, CLSTN3, ACTL8, SLCO3A1, ATP2B4, EXOC5, DOK4, GDF7, DNASE1L1,
WDR41, SLC25A42, EML5, UQCC6, ZNF212, ARHGAP9, DAPK3, FLT1, RAB4B, SH3TC2, REX1BD, DDX56, RUNX1T1, ZNF587, SHARPIN, ZNF548, TRAF1, OVCA2, DNAL1, MAP9, TTLL13, NAF1, TIMM8B, BMPR1B, ACTR10,
ZNF431, SWAP70, RBCK1, HEMK1, SLC75A1, SUV39H2, DNAJA1, TTF1, NR2F1, BRAP, TMEM200A, RPL12, CSNK1G1, GDPGP1, CEP170B, HAX1, PTGR3, POLR1G, PCED1B, C7orf57, ZNF707, RPA1, SMC6, COX8A, UQCC4
